Gene list: fn3k
Organism: Homo sapiens
Source: Harmonizome dataset GeneRIF Biological Term Annotations
Set type: biological term
Association: gene-biological term associations from literature-supported statements describing functions of genes
Measurement: association by literature curation
fructosamine 3 kinase. A high concentration of glucose can result in non-enzymatic oxidation of proteins by reaction of glucose and lysine residues (glycation). Proteins modified in this way, fructosamines, are less active or functional. This gene encodes an enzyme which catalyzes the phosphorylation of fructosamines which may result in deglycation. [provided by RefSeq, Feb 2012] (NCBI Entrez Gene Database, 64122)

Genes (2):
FN3K, FN3KRP
